Set: PAMIDRONATE
Species: Homo sapiens
Database: Harmonizome dataset DGIdb Drug Targets 2026
Link: https://dgidb.org/results?searchType=drug&searchTerms=PAMIDRONATE
Set type: drug
Association: protein-drug associations by data aggregation and curation
Measurement: association by data aggregation

Genes (7):
- COL1A1 (collagen type I alpha 1 chain)
- TNFRSF11B (TNF receptor superfamily member 11b)
- TNFRSF11A (TNF receptor superfamily member 11a)
- SPP1 (secreted phosphoprotein 1)
- FDPS (farnesyl diphosphate synthase)
- CYP2C8 (cytochrome P450 family 2 subfamily C member 8)
- MMP2 (matrix metallopeptidase 2)
